L-cystine L-cysteine-lyase (deaminating) activity
Gallus gallus, Gene Ontology annotations

Catalysis of the reaction: L-cystine + H2O = S-sulfanyl-L-cysteine + pyruvate + NH4+.

Identifier: GO:0044540
Parent terms: is a carbon-sulfur lyase activity
Aspect: molecular function
Evidence codes: IEA electronic annotation

Genes annotated directly (1):
- CTH (cystathionine gamma-lyase): enables, IEA
